Organism: Mus musculus
Source: Gene Ontology annotations
Aspect: biological process
Evidence codes: IEA electronic annotation; IMP mutant phenotype; ISO sequence orthology

Genes annotated directly (2):
- P2rx5 (purinergic receptor P2X, ligand-gated ion channel, 5): involved in, ISO; IEA
- Spaar (small regulatory polypeptide of amino acid response): involved in, IMP PMID:28024296

Further genes annotated to more specific terms (13):
Mapk1 Sox15 Gjd4 Igf1 Cd36 Stx11 Abhd17a Capn3 Myoz1 Ppard Mir675 Hopx Myod1

GO term: regulation of skeletal muscle tissue regeneration
Any process that modulates the frequency, rate or extent of skeletal muscle.
Identifier: GO:0043416
Parent terms: is a regulation of response to external stimulus; is a regulation of developmental growth; is a regulation of multicellular organismal development
Regulates: regulates skeletal muscle tissue regeneration
Child terms with annotated genes: regulation of satellite cell activation involved in skeletal muscle regeneration (3); positive regulation of skeletal muscle tissue regeneration (10); negative regulation of skeletal muscle tissue regeneration (2)
